microRNA set: GO0032868 response to insulin stimulus
Species: Homo sapiens
Database: miEAA, miRWalk GO mature

microRNAs (120):
- hsa-let-7a-5p
- hsa-let-7b-5p
- hsa-let-7c-5p
- hsa-let-7i
- hsa-let-7i-5p
- hsa-miR-1-3p
- hsa-miR-100-5p
- hsa-miR-103a-3p
- hsa-miR-106a-5p
- hsa-miR-106b-5p
- hsa-miR-10a-5p
- hsa-miR-10b-5p
- hsa-miR-122-5p
- hsa-miR-1229-3p
- hsa-miR-124-3p
- hsa-miR-125a-5p
- hsa-miR-125b-5p
- hsa-miR-126-3p
- hsa-miR-128-3p
- hsa-miR-130b-3p
- hsa-miR-132-3p
- hsa-miR-136-5p
- hsa-miR-138-5p
- hsa-miR-141-3p
- hsa-miR-142-3p
- hsa-miR-143-3p
- hsa-miR-145-5p
- hsa-miR-146a-5p
- hsa-miR-146b-3p
- hsa-miR-147a
- hsa-miR-148a-3p
- hsa-miR-148b-3p
- hsa-miR-150-5p
- hsa-miR-151a-3p
- hsa-miR-152-3p
- hsa-miR-153-3p
- hsa-miR-155-5p
- hsa-miR-15a-5p
- hsa-miR-15b-5p
- hsa-miR-16-5p
- hsa-miR-17-5p
- hsa-miR-181a-5p
- hsa-miR-181b-5p
- hsa-miR-181c-5p
- hsa-miR-181d-5p
- hsa-miR-182-5p
- hsa-miR-183-5p
- hsa-miR-184
- hsa-miR-185-5p
- hsa-miR-188-5p
- hsa-miR-18a-3p
- hsa-miR-18a-5p
- hsa-miR-192-5p
- hsa-miR-193b-3p
- hsa-miR-195-5p
- hsa-miR-196b-5p
- hsa-miR-199a-5p
- hsa-miR-19b-3p
- hsa-miR-200b-3p
- hsa-miR-200c-3p
- hsa-miR-203a-3p
- hsa-miR-204-5p
- hsa-miR-205-5p
- hsa-miR-20a-5p
- hsa-miR-21-5p
- hsa-miR-215-5p
- hsa-miR-216a-5p
- hsa-miR-217-5p
- hsa-miR-22-3p
- hsa-miR-222-3p
- hsa-miR-223-3p
- hsa-miR-24-2-5p
- hsa-miR-26a-5p
- hsa-miR-26b-5p
- hsa-miR-27b-3p
- hsa-miR-296-5p
- hsa-miR-29a-3p
- hsa-miR-29b-3p
- hsa-miR-29c-3p
- hsa-miR-30c-5p
- hsa-miR-30d-5p
- hsa-miR-32-5p
- hsa-miR-320a-3p
- hsa-miR-326
- hsa-miR-331-3p
- hsa-miR-335-5p
- hsa-miR-342-5p
- hsa-miR-34a-5p
- hsa-miR-34b-3p
- hsa-miR-34b-5p
- hsa-miR-34c-5p
- hsa-miR-365a-3p
- hsa-miR-373-3p
- hsa-miR-375-3p
- hsa-miR-376a-3p
- hsa-miR-376a-5p
- hsa-miR-376b-3p
- hsa-miR-376c-3p
- hsa-miR-412-3p
- hsa-miR-421
- hsa-miR-423-5p
- hsa-miR-429
- hsa-miR-449a
- hsa-miR-449b-5p
- hsa-miR-451a
- hsa-miR-484
- hsa-miR-488-5p
- hsa-miR-519d-3p
- hsa-miR-590-3p
- hsa-miR-630
- hsa-miR-671-5p
- hsa-miR-7-5p
- hsa-miR-877-5p
- hsa-miR-9-5p
- hsa-miR-92a-3p
- hsa-miR-93-3p
- hsa-miR-93-5p
- hsa-miR-935
- hsa-miR-96-5p
- hsa-miR-98-5p
